CD151 (Homo sapiens): relations recorded in curated interaction databases

CD151 interacts with ADAM10 (IntAct) [PMID 23091066, 26686862]; AMOT (BioGRID) [PMID 35271311]; ARGLU1 (BioGRID) [PMID 35271311]; ARL13B (IntAct/BioGRID) [PMID 32296183]; BCL7A (IntAct/BioGRID) [PMID 27107012]; BRICD5 (BioGRID) [PMID 33961781]; CA6 (BioGRID) [PMID 33961781]; CASP9 (IntAct) [PMID 23434013]; CBARP (BioGRID) [PMID 33961781]; CD46 (BioGRID) [PMID 10741407]; CD81 (IntAct/BioGRID) [PMID 23091066, 30024968, 32900848]; CD82 (BioGRID) [PMID 15492270]; CD9 (IntAct) [PMID 23091066, 26686862]; CST11 (BioGRID) [PMID 33961781]; CTSB (BioGRID) [PMID 22495828]; ECEL1 (BioGRID) [PMID 33961781]; EMC7 (BioGRID) [PMID 33961781]; EZR (BioGRID) [PMID 35271311]; FNDC3A (BioGRID) [PMID 33961781]; GOLGA5 (BioGRID) [PMID 33961781]; GRAMD1C (IntAct/BioGRID) [PMID 25416956, 25910212, 29892012, 32296183]; HLA-B (BioGRID) [PMID 33961781]; IGLL5 (BioGRID) [PMID 33961781]; ITGA3 (IntAct/BioGRID/HPRD) [PMID 10734060, 10811835, 14557253, 14676841, 22495828, 33961781]; ITGA6 (IntAct/BioGRID/HPRD) [PMID 10811835, 11884516, 33961781, 35271311].
CD151 interacts with ITGA7 (BioGRID/HPRD) [PMID 11884516, 33961781]; ITGB1 (BioGRID/HPRD) [PMID 10811835, 11884516, 12175627, 14676841, 22495828, 33961781 and 1 more]; ITGB2 (BioGRID) [PMID 33961781]; ITGB4 (IntAct/BioGRID/HPRD) [PMID 10811835, 33961781]; KLRC1 (IntAct/BioGRID) [PMID 32296183]; LGALS1 (BioGRID) [PMID 33961781]; LRRC52 (BioGRID) [PMID 33961781]; LYZL6 (BioGRID) [PMID 33961781]; MAGT1 (BioGRID) [PMID 33961781]; MMP7 (HPRD) [PMID 16200075]; MSN (BioGRID) [PMID 35271311]; NCEH1 (IntAct/BioGRID) [PMID 28514442]; PCDHB3 (BioGRID) [PMID 33961781]; PEBP1 (IntAct/BioGRID) [PMID 31980649]; PLAUR (BioGRID) [PMID 22495828]; PPIAL4C (BioGRID) [PMID 33961781]; PRG2 (BioGRID) [PMID 33961781]; PRKCA (IntAct) [PMID 14557253]; PTGFRN (IntAct/BioGRID/HPRD) [PMID 11278880, 23091066]; RAMP3 (BioGRID) [PMID 33961781]; RNF128 (HPRD) [PMID 18713730]; RNF4 (BioGRID) [PMID 29180619]; SDF2L1 (BioGRID) [PMID 33961781]; SFTPC (BioGRID) [PMID 33961781]; SIRPD (BioGRID) [PMID 33961781].
CD151 interacts with TAFAZZIN (BioGRID) [PMID 33961781]; TGOLN2 (BioGRID) [PMID 35696571]; TMEM139 (IntAct/BioGRID) [PMID 32296183]; TMPRSS11B (IntAct/BioGRID) [PMID 28514442, 33961781]; TRIM25 (BioGRID) [PMID 29117863]; TRIM67 (BioGRID) [PMID 36215168]; TSPAN14 (IntAct) [PMID 26686862]; TSPAN15 (IntAct) [PMID 26686862]; TSPAN18 (BioGRID) [PMID 32296183]; TSPAN2 (BioGRID) [PMID 33961781]; TSPAN5 (IntAct) [PMID 26686862]; VCP (BioGRID) [PMID 29599191]; WWP1 (BioGRID) [PMID 29635000]; ZDHHC20 (BioGRID) [PMID 33961781].
CD151 is in a complex with ITGA3 (CORUM) [PMID 10811835]; ITGA6 (CORUM) [PMID 10811835, 11884516]; ITGA7 (CORUM) [PMID 11884516]; ITGB1 (CORUM) [PMID 10811835, 11884516]; ITGB4 (CORUM) [PMID 10811835].